Organism: Xenopus tropicalis
Source: Alliance of Genome Resources disease annotations
Evidence codes: IEA electronic annotation

Associated genes (1):
- whrn (whirlin): implicated via orthology, IEA based on WHRN (Hsa), Whrn (Mmu)

Disease: autosomal recessive nonsyndromic deafness 31
An autosomal recessive nonsyndromic deafness that is characterized by prelingual onset and has material basis in mutation in the WHRN gene on chromosome 9q32.
Identifier: DOID:0110490
Synonyms: autosomal recessive deafness 31; AUTOSOMAL RECESSIVE NONSYNDROMIC HEARING LOSS 31; DFNB31; Whirler, Mouse, Homolog Of; WHRN-RELATED DISORDERS
Parent terms: is a autosomal recessive nonsyndromic deafness
